# positive regulation of protein neddylation

Organism: Mus musculus
Source: Gene Ontology annotations
Aspect: biological process
Evidence codes: IBA biological aspect of ancestor; IEA electronic annotation; ISO sequence orthology; ISS sequence or structural similarity

Any process that activates or increases the frequency, rate or extent of protein neddylation.

Genes annotated directly: involved in, ISS; IBA; IEA; ISO (5):
Dcun1d1 Dcun1d2 Dcun1d3 Dcun1d4 Dcun1d5

Identifier: GO:2000436
Synonyms: positive regulation of RUB1-protein conjugation
Parent terms: is a positive regulation of protein modification by small protein conjugation or removal; is a regulation of protein neddylation
Regulates: positively regulates protein neddylation
